Organism: Homo sapiens
Source: miEAA, GO Annotations indirect mature

microRNAs (249):
hsa-let-7a-5p, hsa-let-7b-5p, hsa-let-7c-5p, hsa-let-7d-5p, hsa-let-7e-5p, hsa-let-7f-5p, hsa-let-7g-5p, hsa-let-7i-5p, hsa-miR-100-5p, hsa-miR-103a-2-5p, hsa-miR-1200, hsa-miR-1224-3p, hsa-miR-1228-3p, hsa-miR-1238-5p, hsa-miR-124-3p, hsa-miR-1260a, hsa-miR-1260b, hsa-miR-1261, hsa-miR-1270, hsa-miR-1271-5p, hsa-miR-128-3p, hsa-miR-1297, hsa-miR-1299, hsa-miR-1304-3p, hsa-miR-1305,
hsa-miR-1306-5p, hsa-miR-133a-5p, hsa-miR-138-5p, hsa-miR-140-3p, hsa-miR-142-3p, hsa-miR-143-3p, hsa-miR-1468-3p, hsa-miR-146a-3p, hsa-miR-146a-5p, hsa-miR-147a, hsa-miR-148b-3p, hsa-miR-155-5p, hsa-miR-182-5p, hsa-miR-183-5p, hsa-miR-185-5p, hsa-miR-186-5p, hsa-miR-188-3p, hsa-miR-18a-3p, hsa-miR-18a-5p, hsa-miR-1908-5p, hsa-miR-193a-3p, hsa-miR-193b-3p, hsa-miR-196a-3p, hsa-miR-197-3p, hsa-miR-1976,
hsa-miR-199a-3p, hsa-miR-199a-5p, hsa-miR-200c-3p, hsa-miR-202-3p, hsa-miR-202-5p, hsa-miR-21-5p, hsa-miR-210-3p, hsa-miR-2117, hsa-miR-216a-3p, hsa-miR-221-3p, hsa-miR-224-3p, hsa-miR-2277-3p, hsa-miR-24-3p, hsa-miR-2681-5p, hsa-miR-26a-5p, hsa-miR-26b-3p, hsa-miR-26b-5p, hsa-miR-299-5p, hsa-miR-29b-1-5p, hsa-miR-29b-2-5p, hsa-miR-30a-5p, hsa-miR-30b-5p, hsa-miR-30c-5p, hsa-miR-30d-5p, hsa-miR-30e-5p,
hsa-miR-3116, hsa-miR-3119, hsa-miR-3128, hsa-miR-3156-3p, hsa-miR-3173-3p, hsa-miR-3183, hsa-miR-3185, hsa-miR-3187-3p, hsa-miR-3190-5p, hsa-miR-3192-3p, hsa-miR-3202, hsa-miR-326, hsa-miR-330-5p, hsa-miR-331-5p, hsa-miR-335-3p, hsa-miR-335-5p, hsa-miR-337-3p, hsa-miR-342-3p, hsa-miR-34a-5p, hsa-miR-3622a-5p, hsa-miR-3681-3p, hsa-miR-3681-5p, hsa-miR-3692-5p, hsa-miR-374b-3p, hsa-miR-376a-2-5p,
hsa-miR-376b-5p, hsa-miR-376c-5p, hsa-miR-377-3p, hsa-miR-378j, hsa-miR-382-3p, hsa-miR-383-3p, hsa-miR-3910, hsa-miR-3911, hsa-miR-3927-5p, hsa-miR-411-5p, hsa-miR-412-3p, hsa-miR-4263, hsa-miR-4269, hsa-miR-4273, hsa-miR-4279, hsa-miR-4284, hsa-miR-4292, hsa-miR-4293, hsa-miR-4306, hsa-miR-4308, hsa-miR-4324, hsa-miR-4428, hsa-miR-4435, hsa-miR-4438, hsa-miR-4458,
hsa-miR-4465, hsa-miR-448, hsa-miR-4481, hsa-miR-4495, hsa-miR-4500, hsa-miR-4502, hsa-miR-452-3p, hsa-miR-4529-5p, hsa-miR-4531, hsa-miR-4533, hsa-miR-455-5p, hsa-miR-4635, hsa-miR-4644, hsa-miR-4662a-5p, hsa-miR-4670-3p, hsa-miR-4687-3p, hsa-miR-4694-5p, hsa-miR-4701-5p, hsa-miR-4708-5p, hsa-miR-4709-3p, hsa-miR-4710, hsa-miR-4714-5p, hsa-miR-4716-5p, hsa-miR-4722-3p, hsa-miR-4723-3p,
hsa-miR-4729, hsa-miR-4745-5p, hsa-miR-4755-3p, hsa-miR-4758-5p, hsa-miR-4762-3p, hsa-miR-4766-3p, hsa-miR-4770, hsa-miR-4772-3p, hsa-miR-4775, hsa-miR-4778-3p, hsa-miR-4781-3p, hsa-miR-4782-5p, hsa-miR-4786-5p, hsa-miR-4797-5p, hsa-miR-483-3p, hsa-miR-486-5p, hsa-miR-498-5p, hsa-miR-5003-3p, hsa-miR-509-3p, hsa-miR-514a-5p, hsa-miR-516a-5p, hsa-miR-516b-5p, hsa-miR-5192, hsa-miR-522-3p, hsa-miR-543,
hsa-miR-544a, hsa-miR-544b, hsa-miR-548an, hsa-miR-548az-5p, hsa-miR-548n, hsa-miR-548p, hsa-miR-548s, hsa-miR-548t-5p, hsa-miR-550b-3p, hsa-miR-5693, hsa-miR-5696, hsa-miR-5706, hsa-miR-574-5p, hsa-miR-576-5p, hsa-miR-578, hsa-miR-579-3p, hsa-miR-585-5p, hsa-miR-588, hsa-miR-590-3p, hsa-miR-607, hsa-miR-6071, hsa-miR-6079, hsa-miR-6088, hsa-miR-6131, hsa-miR-620,
hsa-miR-627-3p, hsa-miR-644a, hsa-miR-6507-3p, hsa-miR-6507-5p, hsa-miR-6509-5p, hsa-miR-6516-3p, hsa-miR-661, hsa-miR-664b-3p, hsa-miR-6715b-3p, hsa-miR-6715b-5p, hsa-miR-6727-3p, hsa-miR-6738-3p, hsa-miR-6747-3p, hsa-miR-6768-5p, hsa-miR-6769b-3p, hsa-miR-6791-5p, hsa-miR-6807-5p, hsa-miR-6823-5p, hsa-miR-6826-3p, hsa-miR-6828-3p, hsa-miR-6835-3p, hsa-miR-6838-3p, hsa-miR-6839-5p, hsa-miR-6844, hsa-miR-6849-3p,
hsa-miR-6849-5p, hsa-miR-6865-3p, hsa-miR-6867-5p, hsa-miR-6872-3p, hsa-miR-6890-3p, hsa-miR-6891-5p, hsa-miR-6892-3p, hsa-miR-7113-3p, hsa-miR-7151-3p, hsa-miR-7156-5p, hsa-miR-7162-3p, hsa-miR-759, hsa-miR-7849-3p, hsa-miR-7855-5p, hsa-miR-7977, hsa-miR-8064, hsa-miR-8485, hsa-miR-891a-3p, hsa-miR-892b, hsa-miR-92a-3p, hsa-miR-93-3p, hsa-miR-936, hsa-miR-96-5p, hsa-miR-98-5p

microRNA set: nitric oxide mediated signal transduction (GO:0007263)
